Relations of Homo sapiens NAT14 in MSigDB transcription factor motif sets, through Pathway Commons

NAT14 has its expression controlled by AR; E4F1; ETS1; MIF; RFX1; TAL1; TCF3.